# Bloom syndrome

Organism: Homo sapiens
Source: GenCC gene-disease validity submissions

Genes (2):
- RMI2 (RecQ mediated genome instability 2): moderate (autosomal recessive, PanelApp Australia) PMID:27977684
- BLM (BLM RecQ like helicase): definitive (autosomal recessive, ClinGen) PMID:7585968 PMID:10678659; moderate (autosomal recessive, Genomics England PanelApp); strong (autosomal recessive, Labcorp Genetics (formerly Invitae)) PMID:8022833 PMID:17407155; definitive (autosomal recessive, Laboratory for Molecular Medicine); 5 more

Identifier: MONDO:0008876
